Organism: Homo sapiens
Source: miEAA, miRTarBase mature

microRNAs (163):
hsa-miR-6738-5p, hsa-miR-449b-5p, hsa-miR-943, hsa-miR-8485, hsa-miR-8085, hsa-miR-6733-5p, hsa-miR-342-3p, hsa-miR-519d-3p, hsa-miR-5089-5p, hsa-miR-6731-5p, hsa-miR-548aj-5p, hsa-miR-6779-5p, hsa-miR-30c-2-3p, hsa-miR-323a-5p, hsa-miR-6734-5p, hsa-miR-4665-5p, hsa-miR-520d-3p, hsa-miR-6513-5p, hsa-miR-3190-5p, hsa-miR-6878-5p, hsa-miR-3176, hsa-miR-503-3p, hsa-miR-520g-3p, hsa-miR-4455, hsa-miR-106a-5p,
hsa-miR-10a-5p, hsa-miR-6769a-5p, hsa-miR-221-3p, hsa-miR-302c-3p, hsa-miR-503-5p, hsa-miR-6766-5p, hsa-miR-194-3p, hsa-miR-6753-5p, hsa-miR-6783-5p, hsa-miR-4447, hsa-miR-372-3p, hsa-miR-4786-5p, hsa-miR-6077, hsa-miR-345-5p, hsa-miR-6870-5p, hsa-miR-16-5p, hsa-miR-484, hsa-miR-1295b-5p, hsa-miR-4738-5p, hsa-miR-518c-5p, hsa-miR-3922-3p, hsa-miR-4747-5p, hsa-miR-411-5p, hsa-miR-548g-5p, hsa-miR-186-3p,
hsa-miR-6815-5p, hsa-miR-4525, hsa-miR-520e-3p, hsa-miR-4482-5p, hsa-miR-326, hsa-miR-3913-5p, hsa-miR-450a-1-3p, hsa-miR-373-3p, hsa-miR-330-5p, hsa-miR-19b-3p, hsa-miR-548f-5p, hsa-miR-6756-5p, hsa-miR-26b-5p, hsa-miR-619-5p, hsa-miR-93-5p, hsa-miR-92a-3p, hsa-miR-30b-3p, hsa-miR-887-5p, hsa-miR-7160-5p, hsa-miR-4731-5p, hsa-miR-6788-5p, hsa-miR-5194, hsa-miR-4789-3p, hsa-miR-1267, hsa-miR-4651,
hsa-let-7f-2-3p, hsa-miR-302d-3p, hsa-miR-6867-5p, hsa-miR-1912-3p, hsa-miR-4789-5p, hsa-miR-3689a-3p, hsa-miR-526b-3p, hsa-miR-4726-3p, hsa-miR-3184-5p, hsa-miR-5196-5p, hsa-miR-6824-3p, hsa-miR-3191-5p, hsa-miR-19a-3p, hsa-miR-548n, hsa-miR-5010-5p, hsa-miR-3153, hsa-miR-193b-3p, hsa-miR-324-3p, hsa-miR-302b-3p, hsa-miR-3650, hsa-miR-4261, hsa-miR-1911-3p, hsa-miR-6739-5p, hsa-miR-30a-5p, hsa-miR-34c-5p,
hsa-miR-1275, hsa-miR-3122, hsa-miR-1185-1-3p, hsa-miR-30a-3p, hsa-miR-423-3p, hsa-miR-34a-5p, hsa-miR-512-3p, hsa-miR-3689b-3p, hsa-miR-3130-5p, hsa-miR-4723-5p, hsa-miR-4643, hsa-miR-423-5p, hsa-miR-541-3p, hsa-miR-6506-5p, hsa-miR-6782-5p, hsa-miR-6865-5p, hsa-miR-1273h-5p, hsa-miR-449a, hsa-miR-6764-3p, hsa-miR-7977, hsa-miR-608, hsa-miR-548x-5p, hsa-miR-520a-3p, hsa-miR-7111-5p, hsa-miR-5698,
hsa-miR-1185-2-3p, hsa-miR-4632-3p, hsa-miR-548q, hsa-miR-4472, hsa-miR-3689c, hsa-miR-593-3p, hsa-miR-3160-3p, hsa-miR-20a-5p, hsa-miR-17-5p, hsa-miR-302a-3p, hsa-miR-548au-3p, hsa-miR-4284, hsa-miR-20b-5p, hsa-miR-520h, hsa-miR-8069, hsa-miR-5589-5p, hsa-miR-222-3p, hsa-miR-876-3p, hsa-miR-520b-3p, hsa-miR-320a-3p, hsa-miR-15b-5p, hsa-miR-5693, hsa-miR-548aw, hsa-miR-615-3p, hsa-miR-654-5p,
hsa-miR-1914-3p, hsa-miR-452-3p, hsa-miR-520c-3p, hsa-miR-302e, hsa-miR-106b-5p, hsa-miR-100-5p, hsa-miR-1276, hsa-miR-6780a-5p, hsa-miR-1468-3p, hsa-miR-30c-1-3p, hsa-miR-625-5p, hsa-miR-6769b-5p, hsa-miR-4524b-3p

microRNA set: SF3B3
